Organism: Caenorhabditis elegans
Source: WormEnrichr library Coexpression Predicted GO Biological Process 2018
Set type: genes predicted for the term from their co-expression with genes already linked to it

Genes (200):
unc-70, tmc-1, magi-1, lam-2, tln-1, lrk-1, sca-1, F21D12.3, dop-2, dop-5, ptl-1, madd-2, lgc-39, unc-116, rig-6, jac-1, unc-44, vab-10, cab-1, T04B8.5, myrf-2, egl-21, aat-3, rab-3, syg-1,
epi-1, nep-2, daf-4, pha-1, apa-2, cha-1, eat-4, gbb-1, tbc-14, pag-3, hif-1, rde-12, hsp-3, glc-3, hda-4, ceh-17, egl-19, nkb-1, eef-1A.2, ten-1, dgk-1, tpa-1, uggt-1, gcy-15, spc-1,
nxf-1, unc-103, rimb-1, unc-13, madf-9, kin-2, unc-53, F54C9.7, trp-2, mca-3, eat-6, copa-1, dhcr-24, kcc-2, dyn-1, pck-1, tyra-3, qui-1, syd-1, cal-4, ptp-3, ckr-2, lin-59, lin-2, nsf-1,
daf-37, nlp-14, unc-73, unc-7, unc-32, unc-18, twk-39, gon-1, gpa-7, ceh-14, pde-1, abts-3, unc-51, eps-8, dre-1, unc-9, pde-6, gpcp-1, marc-5, C24A8.6, egl-10, gbb-2, unc-2, tbc-17, plx-1,
ubc-17, lgc-57, ida-1, vps-50, npr-16, pde-3, twk-17, mgl-2, tom-1, kin-1, amt-3, K09E9.4, egl-3, unc-33, egl-2, unc-79, K11H12.9, elks-1, ncr-1, egl-36, plx-2, kpc-1, lgc-41, cfi-1, rbf-1,
mgl-3, pxl-1, lam-1, dop-6, gpb-1, gar-2, chd-3, sma-9, nca-2, let-805, gar-1, mbl-1, aex-3, daf-8, par-1, unc-49, ubc-21, dpy-23, slo-1, pde-4, pdfr-1, cpna-5, cdka-1, lgc-50, kcnl-2,
ncx-4, lgc-56, F10E7.9, C14B9.2, uso-1, R08F11.1, egl-8, sqd-1, gck-4, K02F3.2, tbc-8, trk-1, flp-1, zoo-1, pxn-2, vab-19, slo-2, mrp-1, zfp-1, plc-1, unc-16, tax-6, tub-2, dop-1, hpo-11,
lrp-2, B0198.3, acr-5, olrn-1, hst-3.2, unc-104, unc-31, ceh-24, cst-2, camt-1, unc-10, mod-5, unc-80, daf-5, hxk-3, grk-2, unc-64, aat-5, ace-2, rbc-1, jnk-1, col-99, gap-1, lin-14, zfh-2

Gene list: response to alcohol (GO:0097305)
